Organism: Homo sapiens
Source: ChEA3 tissue library, urinary
Content: genes co-expressed with the factor in samples of this tissue

Co-expressed genes (300):
C1QL2, FRG2FP, RP13-16H11.9, OR4E2, RP13-77O11.8, SSX15P, AC073135.3, GRP, NEUROD6, KRT40, RP11-552J9.11, PRAC1, SPPL2C, RP11-552J9.9, LMX1A, KCNK18, SLC18A3, GSC, TMEM114, PCDH8, LOXHD1, NKX2-2, ADGRA1, ARX, OR4E1,
ADRA1D, AMER2, PAX7, UGT3A2, ADARB2, VAX1, STMN4, SPHKAP, FRG2C, SHISA7, CTC-327F10.1, TPTE2, NEU4, CYP26B1, FFAR3, TMEM215, KRTAP4-11, EGR4, TRMT9B, MLC1, SSX19P, DRD2, GOT1L1, GSTM3P1, SERTM1,
DKK2, STEAP1, ACTN2, RP13-34L8.7, SSX6P, JAKMIP2, RP11-728L1.1, KRTAP10-6, ARPP21, PGLYRP2, AIFM1P1, ANKRD18DP, KRTAP10-13P, RP11-552J9.12, SHANK1, PCDHB3, BRINP2, CTB-16J4.1, KRTAP21-1, BDP1, LINGO1, CHAT, NR0B1, RP11-38O23.7, ISM2,
DLG2, SYN1, SCN1A, REEP1, RP11-344N17.12, RP11-552J9.1, KDSR, GABRD, KSR1, KRTAP10-8, RP11-159H10.1, NSUN6, NKX6-1, KB-288A10.19, GPR142, SSX8P, MYOM2, AKAP7, XG, RP11-369K16.1, PCDHA3, PCDHB16, CTD-2197M16.1, IGHV3-71, MARK2P11,
RP11-185O21.1, SLCO5A1, VN1R96P, KMO, GAL3ST2, LIPI, PRKCB, GPR42, NPW, TSPY20P, TRAV1-2, LONRF1, ADGRG2, TAFA5, OR7E156P, SEPTIN5, TRAPPC2P7, ARC, SCG2, TCERG1L, HAP1, SYT4, RP11-157B13.13, RP11-157B13.3, PCDHA2,
STEAP2, XAGE1B, ALX4, SSX9P, RP11-552E4.3, XAGE1A, CCDC171, PNMA3, NPY, ENPP1, RP11-69M1.1, PCSK2, SSX11P, KRTAP4-12, CHN2, KRTAP10-7, SHTN1, ABRAXAS1, RP11-361A23.1, CDH23, IGLV2-5, IGSF21, AGAP12P, KRTAP12-4, CLVS2,
GDAP1, CRHR1, RPL7AP64, AP4B1, OLFM2, TSPAN8, WDR70, GRM2, SSX3, BTBD17, RTP5, TSHZ3, CSPG5, PUDPP2, GFRA2, DUX4L46, ADRB3, MCF2, CLEC11A, STEAP3, TOX2, NRN1, LMO2, RCN3, MUPP,
SLC35F3, KRTAP10-10, IGLON5, AC073135.2, SLC24A3, MAPT, GP1BB, DOC2GP, PCDHGB2, TSPEAR, TENT5A, NDST4, TRAV6, U82670.9, CDRT15P5, RP11-344N17.15, STRCP1, CALCB, RPS3AP35, ZNF276, LRRC4C, ITM2A, SLITRK1, GYG2, SEC31B,
JPH1, C22orf15, KRTAP12-2, PCDH17, SEZ6L, TMPRSS9, FRMPD2B, ARHGEF6, NPAS4, DPF3, CARMIL3, GRM8, RIPOR3, RP11-13A1.2, CCER2, FAM238B, TBC1D15, RNF212, PCDHB4, RP11-949J7.8, DAB1, PCDHA8, CGREF1, FOXI3, APBB3,
STARD13, KCNAB3, SLC16A11, LMLN, WSB1, USP9YP2, VDAC1P9, MTND2P20, KRTAP10-5, PCDHGA12, ECE2, KRTAP10-11, CACNA1B, ADAMTS10, NCKAP1L, KRTAP4-8, CCK, ASGR1, GLG1, CRISPLD1, OR7E104P, PHAX, EVX2, KRTAP10-12, CTC-523E23.10,
ANKRD26P3, KRTAP10-3, TPTE2P1, KRTAP4-7, UNC5A, STING1, POU3F2, SNX3P1X, NPY1R, FAM90A20, OR2L5, HELQ, BCL11B, TRAV3, RCOR1, MMP17, RP11-5A19.5, ASIC2, TLE2, ZC3H13, TMEM59L, GRIK3, SFTPA3P, DLG4, ADRB1,
FCGRT, OSGEP, CH17-64J14.4, PCDHB10, CLEC4F, CPB2, RP11-703I16.2, HMCN1, FAM156A, USP32P1, OR10G1P, OR2L13, JPH4, KRTAP12-3, MACROH2A2, ARHGAP17, CSAD, ABCB6, TSPYL2, ZNF177, FNBP1, CEACAM21, RP11-342F17.1, RP11-82O2.2, SSX2B

Transcription factor: SOX1 (SRY-box transcription factor 1)
